SUGP1
Homo sapiens, Enrichr library BioPlex 2017

Set type: proteins that physically interact with the named protein or belong to its complex
Resource: http://bioplex.hms.harvard.edu/

Genes (10):
PLK2 FAM177A1 CTR9 YEATS4 RNF111 CTPS2 ACBD7 COMTD1 DUSP23 CDK17
